# structural constituent of egg coat

Organism: Sus scrofa
Source: Gene Ontology annotations
Aspect: molecular function
Evidence codes: IBA biological aspect of ancestor; IEA electronic annotation; ISS sequence or structural similarity

The action of a molecule that contributes to the structural integrity of an egg coat. An egg coat is a specialized extracellular matrix that surrounds the ovum of animals. The egg coat provides structural support and can play an essential role in oogenesis, fertilization and early development.

Genes annotated directly (3):
- ZP3 (zona pellucida glycoprotein 3): enables, IBA; IEA; ISS
- ZP4 (zona pellucida glycoprotein 4): enables, ISS; IBA
- ZP2 (zona pellucida glycoprotein 2): enables, IBA; IEA; ISS

Identifier: GO:0035804
Parent terms: is a extracellular matrix structural constituent
